Organism: Danio rerio
Source: FishEnrichr library GO Molecular Function 2018
Set type: genes annotated to a Gene Ontology molecular function

Genes (10):
- phactr4a (phosphatase and actin regulator 4a)
- phactr4b (phosphatase and actin regulator 4b)
- ppp2r5a (protein phosphatase 2, regulatory subunit B', alpha isoform)
- ppp2r5b (protein phosphatase 2, regulatory subunit B', beta)
- ppp2r5ca (protein phosphatase 2, regulatory subunit B', gamma a)
- ppp2r5cb (protein phosphatase 2, regulatory subunit B', gamma b)
- ppp2r5d (protein phosphatase 2, regulatory subunit B', delta)
- ppp2r5ea (protein phosphatase 2, regulatory subunit B', epsilon isoform a)
- ppp2r5eb (protein phosphatase 2, regulatory subunit B', epsilon isoform b)
- ptpa (protein phosphatase 2 phosphatase activator)

Gene set: protein phosphatase activator activity (GO:0072542)
